lens fiber cell morphogenesis
Homo sapiens, Gene Ontology annotations

The process in which the structures of a lens fiber cell are generated and organized. This process occurs while the initially relatively unspecialized cell is acquiring the specialized features of a lens fiber cell. A lens fiber cell is any of the elongated, tightly packed cells that make up the bulk of the mature lens in a camera-type eye.

Identifier: GO:0070309
Synonyms: lens fiber cell morphogenesis during differentiation; lens fibre cell morphogenesis
Parent terms: is a cell morphogenesis; part of lens morphogenesis in camera-type eye; part of lens fiber cell development
Aspect: biological process
Evidence codes: IEA electronic annotation; IEP expression pattern; ISS sequence or structural similarity

Genes annotated directly (6):
- EFNA5 (ephrin A5): involved in, ISS
- ABI2 (abl interactor 2): involved in, ISS
- PROX1 (prospero homeobox 1): involved in, IEP PMID:11850194; IEA
- PROX2 (prospero homeobox 2): involved in, IEA
- EPHA2 (EPH receptor A2): involved in, ISS; IEA
- ATF4 (activating transcription factor 4): involved in, ISS; IEA
